Disease: protein S deficiency
Species: Xenopus tropicalis
Database: Alliance of Genome Resources disease annotations
Description: A thrombophilia that is characterized by increased risk of developing abnormal blood clots.
Identifier: DOID:2451
Synonyms: hereditary thrombophilia due to protein S deficiency; protein S deficiencies; protein S deficiency disease
Parent terms: is a thrombophilia; is a blood protein disease
Child terms with annotated genes: autosomal dominant thrombophilia due to protein S deficiency (1); autosomal recessive thrombophilia due to protein S deficiency (1)
Evidence codes: IEA electronic annotation

Associated genes (1):
- pros1 (protein S): implicated via orthology, IEA based on PROS1 (Hsa)
